Organism: Mus musculus
Source: miEAA, miRWalk GO mature

microRNAs (14):
mmu-miR-149-5p mmu-miR-19b-3p mmu-miR-9-5p mmu-miR-15a-5p mmu-miR-17-5p mmu-miR-297a-5p mmu-miR-181a-5p mmu-miR-124-3p mmu-miR-24-3p mmu-miR-7b-5p mmu-miR-340-5p mmu-miR-26a-5p mmu-miR-190a-5p mmu-miR-136-5p

microRNA set: GO0006471 protein adp ribosylation
